Transcription factor: HMX2 (H6 family homeobox 2)
Species: Homo sapiens
Database: ChEA3 tissue library, ovary
Content: genes co-expressed with the factor in samples of this tissue

Co-expressed genes (300):
CRYBA2, CALY, AC010240.3, RP11-1042B17.1, HNRNPA1P58, RP11-481K16.2, CCR12P, OR7E126P, OR6L2P, RPUSD1, UCN3, NAT14, AC114755.3, SLC22A17, RP11-399K21.5, UQCRHP1, SBK3, KLRC3, C2CD4A, KLK12, TMEM31, AC104297.1, CALCA, MUC20P1, ATP2C2,
ASIC4, FEV, SBK2, KB-1410C5.1, TMEM278, TEX13C, STX7, ASCL1, BSN, SIGLEC17P, RP11-322L17.1, MEAK7, CAMK2D, KRT8P30, KRTAP2-4, GPR142, BCRP1, CELF3, DMRTA2, RP11-95P9.1, OR52Y1P, FBXO31, SCGN, ATP6V0CP3, SERPINA9,
AC243687.1, GOLGA8T, AGFG2, RP11-67H24.1, EXO5, LY6G5C, EMC9, CDON, CNGB1, DDX53, ATP7A, C2CD4B, MUC13, OR7E91P, RBMXP2, IHH, INSM1, OR2A25, SSTR5, KRT40, CCDC144NL, MRPL43, RP1-203C2.2, CDH17, OGFRL1,
FGFR3P5, RP11-313I2.13, RP11-160N1.8, OR51F3P, RP11-561N12.5, RP11-583F24.6, NR0B1, ZSWIM8, RP11-368M16.5, SLC35D3, PBLD, KCNH6, NPM2, AP3M2, ADRB1, RP11-312B18.1, ZDHHC14, SLC25A24P2, HMSD, SP9, PTPRN2, LAMA1, HSPA4L, GLRXP3, STX1A,
DNER, STEAP1B, HERC2P5, SGSM1, CTD-2571E19.3, RP11-722G7.1, NALF1, OR7E157P, TMEM210, MRGPRG, USH1C, NKX6-3, SCIN, OR7E25P, HERC2P8, DNAJC6, NDUFB2P1, HAVCR1, POU3F2, MYO7B, RP11-532F6.2, OCIAD1, NCKAP5L, ADGRG6, CPLX2,
ADAM9, KIF3B, ATP5PBP2, C14orf93, PPME1, GET1, FBXL20, RANP1, EEIG1, C1DP1, RELN, CEACAMP5, RAP1GAP2, RASIP1, C9orf40, PURG, GALNT14, GOLGA8IP, CFAP100, AC010547.9, ACO1, PLCXD2, HOXA10, MRGPRE, NKX1-2,
VSTM2B, CATSPERZ, PSG9, AC087499.7, C1QL2, KLHL13, TEKT5, HOXA10-HOXA9, SEPTIN10, IGF2BP1, SRGN, PRDM13, OGA, PLA2G4F, GDI2P1, JAKMIP3, TXNDC2, MTND2P23, GAS2L3, SIGLEC20P, RPL41P2, BDNF, COCH, RPL36AP15, NPNT,
OTUB2, STK16, TFAP2B, VIL1, COX6A1P2, MTNR1B, OXTR, APAF1, DLL3, LANCL1, NDUFB4P8, RP11-34P1.2, SNAP25, RP11-111F5.2, IL18, SPNS2, GS1-184P14.2, WNT9B, IQCJ-SCHIP1, ZNF45, PFKP, GALNT11, GABARAPL1, PGAM1, AP000936.1,
FDX1P1, HECA, ZFP1, ZNF816-ZNF321P, TMA16P1, HMGN2P6, SMTNL2, PSPC1P2, BICC1, RFLNB, BARX1, RPL29P32, NRXN1, RP11-761N21.2, RPL7AP28, CRIM1, RNASEH1P2, XKR7, ZNF865, HOXB7, NKX2-1, BCRP3, FAM27D1, BMP6P1, MRPS21P3,
NID2, AC008427.2, RPL26P31, GALC, LA16C-349E11.1, IKBIP, FAM47B, RPRML, CTD-2073O6.1, SRP68P1, MICOS10P3, B4GALNT1, H2AC1, IGFBP7, HBQ1, LY6K, PRPH2, TLCD5, RP11-82H13.2, MSX2, SLC9A7P1, SOX1, PRAC2, NAA30, GJD3,
SNX18P9, KIFBP, HSPA9P1, UBE2G1, OR51E2, HOXA1, HAUS4P1, LDHB, PEG10, NQO1, GAR1, ADAM21, RPL23AP97, POU3F3, SNX10, FLRT3, CRY1, CEACAM5, ABCA3, ACOT9, HTR5A, AC091654.7, RP3-403A15.5, RBL2, SPTBN5,
CLIC4, FAM199X, TRIM58, CEMIP2, ALOX12B, NEFH, HNRNPF, UBASH3B, CIB2, ZNF714, RIMBP2, PRUNE1P1, YWHAEP1, NEK4P2, CICP24, NETO2, GOLGA5P1, TUBB3, USP12, SLC39A9, GSTT1, SYNGR3, HSPB2, SGPP1, CAPN8
